Organism: Homo sapiens
Source: Harmonizome dataset CTD Gene-Disease Associations
Set type: disease
Association: gene-disease associations by manual literature curation
Measurement: association by literature curation

Genes (24):
IFNG, IFNA2, IL6, TNF, TGFB1, RELA, REN, CAT, MAPK1, PTGS2, IL1B, JUN, NOS2, ABCB1, CASP3, FOS, CCL2, MAPK3, SOD2, BAX, NFKB1, GSTP1, ICAM1, CYP3A4

Set: Chills
Link: http://ctdbase.org/detail.go?type=disease&acc=MESH:D023341
